Organism: Homo sapiens
Source: Alliance of Genome Resources disease annotations
Evidence codes: IEP expression pattern

Associated genes (5):
- AFP (alpha fetoprotein): marker, IEP PMID:17525908
- CTNNB1 (catenin beta 1): marker, IEP PMID:16822086
- FGF8 (fibroblast growth factor 8): marker, IEP PMID:11764380
- SALL4 (spalt like transcription factor 4): marker, IEP PMID:23347651
- WNT2B (Wnt family member 2B): marker, IEP PMID:16822086

Disease: endodermal sinus tumor
A germ cell cancer that has material basis in cells that line the yolk sac of the embryo.
Identifier: DOID:1911
Synonyms: endodermal sinus tumors; endodermal sinus tumour; hepatoid yolk sac tumour; infantile embryonal carcinoma; yolk sac neoplasm; yolk sac tumor
Parent terms: is a mixed cell type cancer; is a germ cell cancer; is a germ cell and embryonal cancer; is a Mesonephroma
